Organism: Mus musculus
Source: miEAA, GO Annotations indirect mature

microRNAs (119):
mmu-miR-324-3p, mmu-miR-343, mmu-miR-466m-3p, mmu-miR-421-3p, mmu-miR-302d-3p, mmu-miR-34b-5p, mmu-miR-15a-5p, mmu-miR-124-3p, mmu-miR-532-3p, mmu-miR-290a-5p, mmu-miR-466g, mmu-let-7i-5p, mmu-let-7a-5p, mmu-miR-466n-3p, mmu-miR-344e-3p, mmu-miR-3087-3p, mmu-miR-669f-3p, mmu-miR-466p-3p, mmu-miR-7b-5p, mmu-miR-201-5p, mmu-miR-466b-3p, mmu-miR-26a-5p, mmu-miR-669m-3p, mmu-miR-1b-5p, mmu-miR-466m-5p,
mmu-miR-294-3p, mmu-miR-466c-3p, mmu-miR-23a-3p, mmu-miR-3110-5p, mmu-miR-760-3p, mmu-miR-188-3p, mmu-miR-3089-5p, mmu-miR-1195, mmu-let-7b-5p, mmu-miR-218-5p, mmu-miR-105, mmu-miR-24-3p, mmu-miR-3473c, mmu-miR-466i-3p, mmu-miR-362-3p, mmu-miR-669j, mmu-miR-342-3p, mmu-miR-98-5p, mmu-miR-291a-3p, mmu-miR-297a-5p, mmu-miR-376c-3p, mmu-miR-1961, mmu-miR-344d-3p, mmu-miR-466d-5p, mmu-miR-669m-5p,
mmu-miR-448-3p, mmu-miR-466e-3p, mmu-miR-30e-5p, mmu-miR-5098, mmu-miR-466h-5p, mmu-miR-5125, mmu-miR-149-5p, mmu-miR-342-5p, mmu-miR-136-5p, mmu-miR-340-5p, mmu-miR-410-3p, mmu-miR-3085-3p, mmu-let-7e-5p, mmu-miR-669i, mmu-miR-466k, mmu-miR-292a-5p, mmu-let-7c-5p, mmu-miR-302a-3p, mmu-miR-5104, mmu-miR-3064-5p, mmu-miR-25-3p, mmu-miR-5127, mmu-miR-3057-3p, mmu-miR-150-5p, mmu-miR-466n-5p,
mmu-miR-214-3p, mmu-miR-23b-3p, mmu-miR-362-5p, mmu-miR-182-5p, mmu-miR-466o-3p, mmu-miR-129-5p, mmu-miR-377-3p, mmu-miR-145a-5p, mmu-miR-505-3p, mmu-miR-302b-3p, mmu-miR-466d-3p, mmu-let-7f-5p, mmu-miR-467f, mmu-miR-495-3p, mmu-miR-27a-3p, mmu-miR-761, mmu-miR-467g, mmu-miR-3470a, mmu-miR-466j, mmu-miR-466l-5p, mmu-miR-1912-3p, mmu-miR-295-3p, mmu-miR-297b-3p, mmu-miR-669n, mmu-miR-326-3p,
mmu-miR-216b-5p, mmu-miR-466f-3p, mmu-let-7d-5p, mmu-miR-301b-3p, mmu-miR-330-5p, mmu-miR-1958, mmu-miR-181a-5p, mmu-miR-223-3p, mmu-miR-466i-5p, mmu-miR-9-5p, mmu-miR-541-5p, mmu-let-7g-5p, mmu-miR-1894-5p, mmu-miR-1192, mmu-miR-17-5p, mmu-miR-466a-3p, mmu-miR-3062-5p, mmu-miR-329-3p, mmu-miR-335-3p

microRNA set: SCF-dependent proteasomal ubiquitin-dependent protein catabolic process (GO:0031146)
